regulation of transcription by RNA polymerase II (GO:0006357) (part 2 of 2)
Homo sapiens, miEAA, GO Annotations indirect mature

microRNAs, continued:
hsa-miR-4697-3p, hsa-miR-3972, hsa-miR-3192-3p, hsa-miR-1468-3p, hsa-miR-4285, hsa-miR-122-5p, hsa-miR-6509-3p, hsa-miR-8060, hsa-miR-6883-3p, hsa-miR-6895-3p, hsa-miR-188-3p, hsa-miR-6770-5p, hsa-miR-3187-3p, hsa-miR-5586-5p, hsa-miR-4725-5p, hsa-miR-4762-3p, hsa-miR-6741-3p, hsa-miR-548k, hsa-miR-6134, hsa-miR-320e, hsa-miR-6831-5p, hsa-miR-1271-5p, hsa-miR-208a-5p, hsa-miR-1296-3p, hsa-miR-16-1-3p,
hsa-miR-4783-5p, hsa-miR-4433a-3p, hsa-miR-6838-3p, hsa-miR-944, hsa-miR-124-3p, hsa-miR-598-3p, hsa-miR-6076, hsa-miR-1250-3p, hsa-miR-668-3p, hsa-miR-4782-3p, hsa-miR-371a-5p, hsa-miR-4637, hsa-miR-939-3p, hsa-miR-6761-5p, hsa-miR-616-3p, hsa-miR-4749-5p, hsa-miR-492, hsa-miR-6876-3p, hsa-miR-4658, hsa-miR-1268a, hsa-miR-548c-5p, hsa-miR-6826-3p, hsa-miR-1302, hsa-miR-6807-3p, hsa-miR-1909-5p,
hsa-miR-6775-3p, hsa-miR-134-5p, hsa-miR-371a-3p, hsa-miR-3650, hsa-miR-7155-5p, hsa-miR-516b-5p, hsa-miR-372-3p, hsa-miR-1293, hsa-miR-323a-5p, hsa-miR-579-3p, hsa-miR-5003-5p, hsa-let-7f-1-3p, hsa-miR-4495, hsa-miR-765, hsa-miR-558, hsa-miR-6812-5p, hsa-miR-576-3p, hsa-miR-561-5p, hsa-miR-6875-3p, hsa-miR-24-2-5p, hsa-miR-125b-5p, hsa-miR-4284, hsa-miR-504-3p, hsa-miR-6727-3p, hsa-miR-140-3p,
hsa-miR-4271, hsa-miR-4474-3p, hsa-miR-17-3p, hsa-miR-6880-3p, hsa-miR-1468-5p, hsa-miR-3613-3p, hsa-miR-5699-3p, hsa-miR-191-5p, hsa-miR-320a-3p, hsa-miR-6798-5p, hsa-miR-892b, hsa-miR-7108-3p, hsa-miR-194-3p, hsa-miR-6814-3p, hsa-miR-6888-3p, hsa-miR-4770, hsa-miR-648, hsa-miR-96-3p, hsa-miR-6826-5p, hsa-miR-3179, hsa-miR-4652-3p, hsa-miR-3127-3p, hsa-miR-3117-3p, hsa-miR-2861, hsa-miR-142-3p,
hsa-miR-625-5p, hsa-miR-3689a-3p, hsa-miR-3160-5p, hsa-miR-424-3p, hsa-miR-3918, hsa-miR-548e-5p, hsa-miR-875-3p, hsa-miR-548b-5p, hsa-miR-500a-3p, hsa-miR-5692c, hsa-miR-3977, hsa-miR-7851-3p, hsa-miR-550b-3p, hsa-miR-3944-5p, hsa-miR-6765-5p, hsa-miR-191-3p, hsa-miR-215-5p, hsa-miR-6717-5p, hsa-miR-4791, hsa-miR-548z, hsa-miR-216b-3p, hsa-miR-675-3p, hsa-miR-7515, hsa-miR-6854-5p, hsa-miR-548an,
hsa-miR-296-3p, hsa-miR-4749-3p, hsa-miR-6805-3p, hsa-miR-1285-3p, hsa-miR-3942-3p, hsa-miR-6732-3p, hsa-miR-4531, hsa-miR-3133, hsa-miR-4530, hsa-miR-7162-3p, hsa-miR-527, hsa-miR-3606-3p, hsa-miR-4769-3p, hsa-miR-6821-3p, hsa-miR-150-5p, hsa-miR-499a-5p, hsa-miR-5089-5p, hsa-miR-378a-3p, hsa-miR-4293, hsa-miR-101-5p, hsa-miR-6738-5p, hsa-let-7c-5p, hsa-miR-370-5p, hsa-miR-4517, hsa-miR-6892-3p,
hsa-miR-3194-5p, hsa-miR-203b-5p, hsa-miR-1204, hsa-miR-15a-3p, hsa-miR-6841-3p, hsa-miR-1245b-3p, hsa-miR-1183, hsa-miR-2276-3p, hsa-miR-496, hsa-miR-4320, hsa-miR-1278, hsa-miR-138-5p, hsa-miR-6772-5p, hsa-miR-1207-3p, hsa-miR-548aw, hsa-miR-6722-5p, hsa-miR-3911, hsa-miR-8074, hsa-miR-19a-3p, hsa-miR-3117-5p, hsa-miR-562, hsa-miR-4745-3p, hsa-miR-4653-3p, hsa-miR-646, hsa-miR-6750-3p,
hsa-miR-4496, hsa-miR-6828-3p, hsa-miR-219a-1-3p, hsa-miR-3162-3p, hsa-miR-520e-3p, hsa-miR-144-5p, hsa-miR-449c-3p, hsa-miR-6869-5p, hsa-miR-520f-3p, hsa-miR-6741-5p, hsa-miR-571, hsa-miR-6779-3p, hsa-miR-6081, hsa-miR-4801, hsa-miR-188-5p, hsa-miR-4718, hsa-let-7i-5p, hsa-miR-18a-5p, hsa-miR-6857-3p, hsa-miR-4518, hsa-miR-7855-5p, hsa-miR-3615, hsa-miR-4716-5p, hsa-miR-3619-5p, hsa-miR-3941,
hsa-miR-4261, hsa-miR-7843-5p, hsa-miR-548o-5p, hsa-miR-217-5p, hsa-miR-4540, hsa-miR-5681b, hsa-miR-514b-5p, hsa-miR-4781-3p, hsa-miR-6127, hsa-miR-759, hsa-miR-7113-3p, hsa-miR-8066, hsa-miR-1182, hsa-miR-5093, hsa-miR-181d-3p, hsa-miR-6084, hsa-miR-4290, hsa-miR-6810-3p, hsa-miR-548au-5p, hsa-miR-1226-5p, hsa-miR-4520-5p, hsa-miR-3714, hsa-miR-8084, hsa-miR-493-5p, hsa-miR-6069,
hsa-miR-3159, hsa-miR-486-5p, hsa-miR-564, hsa-miR-150-3p, hsa-miR-6803-3p, hsa-miR-6743-3p, hsa-miR-520f-5p, hsa-miR-4764-5p, hsa-miR-519b-3p, hsa-miR-2115-3p, hsa-miR-127-3p, hsa-miR-4687-5p, hsa-miR-4783-3p, hsa-miR-4786-3p, hsa-miR-548ac, hsa-miR-7152-3p, hsa-miR-367-5p, hsa-miR-6890-3p, hsa-miR-34a-5p, hsa-miR-5003-3p, hsa-miR-4741, hsa-miR-5190, hsa-miR-3139, hsa-miR-3132, hsa-miR-210-3p,
hsa-miR-3665, hsa-miR-106a-3p, hsa-miR-4436b-3p, hsa-miR-630, hsa-miR-184, hsa-miR-6724-5p, hsa-miR-6823-5p, hsa-miR-3908, hsa-miR-877-5p, hsa-miR-1269b, hsa-miR-4537, hsa-miR-3614-5p, hsa-miR-6748-5p, hsa-miR-6716-5p, hsa-miR-3667-5p, hsa-miR-208b-3p, hsa-miR-1289, hsa-miR-593-3p, hsa-miR-4286, hsa-miR-4483, hsa-miR-4751, hsa-miR-661, hsa-miR-4795-5p, hsa-miR-103a-2-5p, hsa-miR-326,
hsa-miR-4449, hsa-miR-649, hsa-miR-1913, hsa-miR-1268b, hsa-miR-181d-5p, hsa-miR-3689b-5p, hsa-miR-4723-3p, hsa-miR-551b-5p, hsa-miR-4709-3p, hsa-miR-196a-5p, hsa-miR-6847-3p, hsa-miR-612, hsa-miR-6743-5p, hsa-miR-4677-5p, hsa-miR-6817-3p, hsa-miR-29a-3p, hsa-miR-6504-3p, hsa-miR-5087, hsa-miR-548y, hsa-miR-7850-5p, hsa-miR-139-3p, hsa-miR-92b-3p, hsa-miR-4650-3p, hsa-miR-2110, hsa-miR-6768-3p,
hsa-miR-432-5p, hsa-miR-8072, hsa-miR-204-5p, hsa-miR-6800-5p, hsa-miR-3121-5p, hsa-miR-93-5p, hsa-miR-4466, hsa-miR-6731-5p, hsa-miR-5004-5p, hsa-miR-489-3p, hsa-miR-1287-5p, hsa-miR-548l, hsa-miR-604, hsa-miR-548u, hsa-miR-6736-5p, hsa-miR-5188, hsa-miR-4276, hsa-miR-4296, hsa-miR-6760-5p, hsa-miR-431-5p, hsa-miR-584-3p, hsa-miR-3613-5p, hsa-miR-590-3p, hsa-miR-1257, hsa-miR-127-5p,
hsa-miR-3652, hsa-miR-548a-5p, hsa-miR-224-3p, hsa-miR-761, hsa-miR-920, hsa-miR-4292, hsa-miR-548ae-3p, hsa-miR-1205, hsa-miR-2909, hsa-miR-135b-3p, hsa-miR-1304-5p, hsa-miR-378j, hsa-miR-631, hsa-miR-624-5p, hsa-miR-5571-5p, hsa-miR-3622a-5p, hsa-miR-769-5p, hsa-miR-7975, hsa-miR-339-3p, hsa-miR-6730-5p, hsa-miR-3929, hsa-miR-503-5p, hsa-miR-4465, hsa-miR-670-3p, hsa-miR-8055,
hsa-miR-654-5p, hsa-miR-330-5p, hsa-miR-4795-3p, hsa-miR-4766-5p, hsa-miR-6893-5p, hsa-miR-3150b-3p, hsa-miR-4667-3p, hsa-miR-330-3p, hsa-miR-4790-3p, hsa-miR-6785-5p, hsa-miR-542-5p, hsa-miR-4435, hsa-miR-151a-5p, hsa-miR-921, hsa-miR-885-5p, hsa-miR-7151-5p, hsa-miR-4265, hsa-miR-3910, hsa-miR-17-5p, hsa-miR-1298-5p, hsa-miR-30e-5p, hsa-miR-3660, hsa-miR-4707-3p, hsa-miR-3945, hsa-miR-3651,
hsa-miR-504-5p, hsa-miR-4431, hsa-miR-216a-3p, hsa-miR-187-3p, hsa-miR-6871-3p, hsa-miR-5589-5p, hsa-miR-4753-5p, hsa-miR-934, hsa-miR-6511a-3p, hsa-miR-6875-5p, hsa-miR-6813-3p, hsa-miR-1185-5p, hsa-miR-448, hsa-miR-4700-3p, hsa-miR-6838-5p, hsa-miR-627-5p, hsa-miR-4728-3p, hsa-miR-7155-3p, hsa-miR-548bb-5p, hsa-miR-4432, hsa-miR-629-3p, hsa-miR-6850-5p, hsa-miR-6754-3p, hsa-miR-1343-3p, hsa-miR-23a-5p,
hsa-miR-4726-3p, hsa-miR-619-5p, hsa-miR-588, hsa-miR-1273h-3p, hsa-miR-4513, hsa-miR-502-5p, hsa-miR-6510-5p, hsa-miR-4653-5p, hsa-miR-1297, hsa-miR-4692, hsa-miR-675-5p, hsa-miR-514a-3p, hsa-miR-1288-3p, hsa-miR-3180-3p, hsa-miR-16-2-3p, hsa-miR-1228-5p, hsa-miR-124-5p, hsa-miR-8089, hsa-miR-200a-3p, hsa-miR-6878-3p, hsa-miR-4252, hsa-miR-548ah-5p, hsa-miR-34c-5p, hsa-miR-1178-5p, hsa-miR-6877-5p,
hsa-miR-4750-3p, hsa-miR-8082, hsa-miR-516b-3p, hsa-miR-2278, hsa-miR-8052, hsa-miR-490-3p, hsa-miR-4482-3p, hsa-miR-32-5p, hsa-miR-7113-5p, hsa-miR-6506-3p, hsa-miR-3622a-3p, hsa-miR-4717-3p, hsa-miR-6847-5p, hsa-miR-3677-5p, hsa-miR-509-3-5p, hsa-miR-450b-5p, hsa-miR-3940-5p, hsa-miR-6789-3p, hsa-miR-375-3p, hsa-miR-4706, hsa-miR-452-3p, hsa-miR-6506-5p, hsa-miR-4482-5p, hsa-miR-181b-3p, hsa-miR-500a-5p,
hsa-miR-3655, hsa-miR-4295, hsa-miR-3130-3p, hsa-miR-4745-5p, hsa-miR-6806-3p, hsa-miR-4635, hsa-miR-138-2-3p, hsa-miR-1281, hsa-miR-421, hsa-miR-92a-3p, hsa-miR-19b-1-5p, hsa-miR-6090, hsa-miR-5089-3p, hsa-miR-5011-3p, hsa-miR-548ay-5p, hsa-miR-520c-3p, hsa-miR-2467-3p, hsa-miR-4707-5p, hsa-miR-29b-3p, hsa-miR-6783-5p, hsa-miR-4257, hsa-let-7a-5p, hsa-let-7i-3p, hsa-miR-668-5p, hsa-miR-6513-5p,
hsa-miR-4699-5p, hsa-miR-6792-5p, hsa-miR-5007-5p, hsa-miR-203a-3p, hsa-miR-5701, hsa-miR-573, hsa-miR-4529-5p, hsa-miR-183-5p, hsa-miR-7976, hsa-miR-556-5p, hsa-miR-6089, hsa-miR-3201, hsa-miR-519b-5p, hsa-miR-762, hsa-miR-7153-3p, hsa-miR-4533, hsa-miR-4659b-5p, hsa-miR-4423-3p, hsa-miR-4494, hsa-miR-6733-3p, hsa-miR-650, hsa-miR-4776-5p, hsa-miR-3123, hsa-miR-487a-5p, hsa-miR-4772-5p,
hsa-miR-3149, hsa-miR-4693-5p, hsa-miR-5002-5p, hsa-miR-153-3p, hsa-miR-129-1-3p, hsa-miR-1262, hsa-miR-5703, hsa-miR-4772-3p, hsa-miR-3938, hsa-miR-892c-5p, hsa-miR-148b-5p, hsa-miR-4528, hsa-miR-3197, hsa-miR-3611, hsa-miR-4703-5p, hsa-miR-6739-5p, hsa-miR-6740-3p, hsa-miR-488-5p, hsa-miR-154-5p, hsa-miR-10b-3p, hsa-miR-323a-3p, hsa-miR-8067, hsa-miR-3915, hsa-miR-5583-5p, hsa-miR-2276-5p,
hsa-miR-125a-5p, hsa-miR-4642, hsa-miR-3659, hsa-miR-3129-5p, hsa-miR-5011-5p, hsa-miR-4727-3p, hsa-miR-3147, hsa-miR-766-5p, hsa-miR-6851-3p, hsa-miR-186-3p, hsa-miR-6773-5p, hsa-miR-5572, hsa-miR-662, hsa-miR-3200-5p, hsa-miR-4633-3p, hsa-miR-6786-3p, hsa-miR-4716-3p, hsa-miR-5702, hsa-miR-7849-3p, hsa-miR-3622b-5p, hsa-miR-6753-5p, hsa-miR-4763-5p, hsa-miR-455-3p, hsa-miR-1250-5p, hsa-miR-361-3p,
hsa-miR-4757-3p, hsa-miR-3189-5p, hsa-miR-4797-3p, hsa-miR-6801-3p, hsa-miR-3691-5p, hsa-miR-4778-5p, hsa-miR-6845-3p, hsa-miR-4662a-5p, hsa-miR-4666b, hsa-miR-2116-3p, hsa-miR-6778-3p, hsa-miR-5698, hsa-miR-4264, hsa-miR-1915-3p, hsa-miR-6765-3p, hsa-miR-1185-1-3p, hsa-miR-1825, hsa-miR-4667-5p, hsa-miR-195-5p, hsa-miR-30c-1-3p, hsa-miR-520h, hsa-miR-132-5p, hsa-miR-510-3p, hsa-miR-3184-3p, hsa-miR-7111-5p,
hsa-miR-4322, hsa-miR-4462, hsa-miR-6893-3p, hsa-miR-1827, hsa-miR-5010-5p, hsa-miR-598-5p, hsa-miR-6868-5p, hsa-miR-3934-5p, hsa-miR-454-5p, hsa-miR-1271-3p, hsa-miR-4326, hsa-miR-3681-5p, hsa-miR-1266-3p, hsa-miR-4713-5p, hsa-miR-6864-3p, hsa-miR-548f-5p, hsa-miR-509-5p, hsa-miR-3685, hsa-miR-4797-5p, hsa-miR-3919, hsa-miR-5192, hsa-miR-6734-5p, hsa-miR-508-5p, hsa-miR-6756-5p, hsa-miR-4742-5p,
hsa-miR-1237-3p, hsa-miR-1193, hsa-miR-660-3p, hsa-miR-208b-5p, hsa-miR-302c-5p, hsa-miR-5001-5p, hsa-miR-548ad-5p, hsa-miR-3161, hsa-miR-337-5p, hsa-miR-1294, hsa-miR-584-5p, hsa-miR-204-3p, hsa-miR-518b, hsa-miR-135a-3p, hsa-miR-34c-3p, hsa-miR-1908-3p, hsa-miR-6720-5p, hsa-miR-4796-5p, hsa-miR-4773, hsa-miR-4660, hsa-miR-5739, hsa-miR-6789-5p, hsa-miR-147b-3p, hsa-miR-154-3p, hsa-miR-7-2-3p,
hsa-miR-3679-5p, hsa-miR-106b-3p, hsa-miR-1286, hsa-miR-4456, hsa-miR-329-5p, hsa-miR-3196, hsa-miR-6848-5p, hsa-miR-4767, hsa-miR-3909, hsa-miR-125b-2-3p, hsa-miR-6816-3p, hsa-miR-4480, hsa-miR-6721-5p, hsa-miR-10a-3p, hsa-miR-764, hsa-miR-6512-3p, hsa-miR-1244, hsa-miR-582-5p, hsa-miR-3121-3p, hsa-miR-3975, hsa-let-7f-5p, hsa-miR-4307, hsa-miR-6782-3p, hsa-miR-449b-5p, hsa-miR-572,
hsa-miR-3200-3p, hsa-miR-6878-5p, hsa-miR-548i, hsa-miR-383-3p, hsa-miR-6892-5p, hsa-miR-599, hsa-miR-6499-5p, hsa-miR-3943, hsa-miR-1258, hsa-miR-548x-3p, hsa-miR-6865-5p, hsa-miR-5194, hsa-miR-4676-3p, hsa-miR-548bb-3p, hsa-miR-6781-5p, hsa-miR-1911-3p, hsa-miR-4477b, hsa-miR-624-3p, hsa-miR-6762-5p, hsa-miR-1976, hsa-miR-301a-5p, hsa-miR-4428, hsa-miR-382-3p, hsa-miR-625-3p, hsa-miR-718,
hsa-miR-4663, hsa-miR-623, hsa-miR-4669, hsa-miR-4328, hsa-miR-6825-5p, hsa-miR-7974, hsa-miR-6773-3p, hsa-miR-4262, hsa-miR-6781-3p, hsa-miR-6732-5p, hsa-miR-186-5p, hsa-miR-6862-5p, hsa-miR-6835-3p, hsa-miR-6804-3p, hsa-miR-6751-5p, hsa-miR-340-5p, hsa-miR-4752, hsa-miR-518e-3p, hsa-miR-6868-3p, hsa-miR-4646-3p, hsa-miR-1208, hsa-miR-363-3p, hsa-miR-6514-3p, hsa-miR-3162-5p, hsa-miR-6747-5p,
hsa-miR-6739-3p, hsa-miR-501-5p, hsa-miR-1180-3p, hsa-miR-6509-5p, hsa-miR-6829-5p, hsa-miR-6816-5p, hsa-miR-424-5p, hsa-miR-4305, hsa-miR-570-5p, hsa-miR-6837-5p, hsa-miR-3939, hsa-miR-548av-3p, hsa-miR-5189-3p, hsa-miR-146b-5p, hsa-miR-302a-5p, hsa-miR-6072, hsa-miR-6859-3p, hsa-miR-4731-3p, hsa-miR-4539, hsa-miR-502-3p, hsa-miR-6078, hsa-miR-4657, hsa-miR-6730-3p, hsa-miR-411-3p, hsa-miR-8077,
hsa-miR-5094, hsa-miR-200c-5p, hsa-miR-181a-5p, hsa-miR-3156-3p, hsa-miR-6870-5p, hsa-miR-205-3p, hsa-miR-4999-5p, hsa-miR-1272, hsa-miR-5704, hsa-miR-3936, hsa-miR-4436a, hsa-miR-3689c, hsa-miR-6858-3p, hsa-miR-495-3p, hsa-miR-6830-3p, hsa-miR-6863, hsa-miR-6759-5p, hsa-miR-3180, hsa-miR-4685-5p, hsa-miR-518a-3p, hsa-miR-876-3p, hsa-miR-320d, hsa-miR-1233-3p, hsa-miR-524-3p, hsa-miR-4317,
hsa-miR-4714-5p, hsa-miR-320b, hsa-miR-6879-3p, hsa-miR-301b-5p, hsa-miR-3649, hsa-miR-1-3p, hsa-miR-30c-5p, hsa-miR-3202, hsa-miR-3922-3p, hsa-miR-6729-3p, hsa-miR-939-5p, hsa-miR-33b-5p, hsa-miR-6745, hsa-miR-550a-3-5p, hsa-miR-4274, hsa-miR-129-2-3p, hsa-miR-4329, hsa-miR-5580-3p, hsa-miR-6793-3p, hsa-miR-6814-5p, hsa-miR-193a-5p, hsa-miR-5589-3p, hsa-miR-640, hsa-miR-670-5p, hsa-miR-7157-5p,
hsa-miR-27a-3p, hsa-miR-1587, hsa-miR-4733-5p, hsa-miR-7854-3p, hsa-miR-1264, hsa-miR-505-5p, hsa-miR-4420, hsa-miR-4796-3p, hsa-miR-199a-3p, hsa-miR-3529-3p, hsa-miR-5009-3p, hsa-let-7b-3p, hsa-miR-3148, hsa-miR-522-3p, hsa-let-7a-3p, hsa-miR-6806-5p, hsa-miR-664a-3p, hsa-miR-5197-5p, hsa-miR-3160-3p, hsa-miR-4782-5p, hsa-miR-3145-3p, hsa-miR-4680-5p, hsa-miR-32-3p, hsa-miR-876-5p, hsa-miR-940,
hsa-miR-99a-5p, hsa-miR-642b-5p, hsa-miR-151a-3p, hsa-miR-8485, hsa-let-7a-2-3p, hsa-miR-4789-3p, hsa-miR-3618, hsa-miR-8079, hsa-miR-199a-5p, hsa-miR-1537-3p, hsa-miR-302a-3p, hsa-miR-4460, hsa-miR-4744, hsa-miR-1203, hsa-miR-26a-1-3p, hsa-miR-8075, hsa-miR-4804-5p, hsa-miR-6895-5p, hsa-miR-451b, hsa-miR-4279, hsa-miR-4681, hsa-miR-5692a, hsa-miR-3667-3p, hsa-miR-9-5p, hsa-miR-4694-3p,
hsa-miR-611, hsa-miR-548ao-5p, hsa-miR-4715-3p, hsa-miR-4251, hsa-miR-520g-5p, hsa-miR-4734, hsa-miR-501-3p, hsa-miR-4659a-3p, hsa-miR-6071, hsa-miR-135a-5p, hsa-miR-3150a-3p, hsa-miR-6737-5p, hsa-miR-3174, hsa-miR-6769b-3p, hsa-miR-660-5p, hsa-miR-6502-3p, hsa-miR-224-5p, hsa-miR-3190-3p, hsa-miR-338-3p, hsa-miR-6842-3p, hsa-miR-4421, hsa-miR-3974, hsa-miR-744-5p, hsa-miR-548j-3p, hsa-miR-30d-5p,
hsa-miR-433-5p, hsa-miR-6877-3p, hsa-miR-3191-5p, hsa-miR-3664-3p, hsa-miR-219a-2-3p, hsa-miR-548aq-3p, hsa-miR-517a-3p, hsa-miR-93-3p, hsa-miR-3912-3p, hsa-miR-891b, hsa-miR-152-3p, hsa-miR-378c, hsa-miR-3124-3p, hsa-miR-6086, hsa-miR-130a-5p, hsa-miR-513c-5p, hsa-miR-6780b-3p, hsa-miR-6855-3p, hsa-let-7c-3p, hsa-miR-22-3p, hsa-miR-4722-5p, hsa-miR-4448, hsa-miR-3916, hsa-miR-515-5p, hsa-miR-5706,
hsa-miR-3684, hsa-miR-664a-5p, hsa-miR-4258, hsa-miR-4639-5p, hsa-miR-5581-5p, hsa-miR-6758-5p, hsa-miR-4315, hsa-miR-1227-5p, hsa-miR-3617-3p, hsa-miR-4639-3p, hsa-miR-617, hsa-miR-548ax, hsa-miR-8065, hsa-miR-4441, hsa-miR-6761-3p, hsa-miR-5688, hsa-miR-5590-5p, hsa-miR-373-5p, hsa-miR-4743-3p, hsa-miR-4486, hsa-miR-3928-3p, hsa-miR-4802-3p, hsa-miR-6832-5p, hsa-miR-19a-5p, hsa-miR-4499,
hsa-miR-653-3p, hsa-miR-4693-3p, hsa-miR-4507, hsa-miR-523-5p, hsa-miR-6800-3p, hsa-miR-6731-3p, hsa-miR-548h-3p, hsa-miR-639, hsa-miR-3157-5p, hsa-miR-5186, hsa-miR-6757-5p, hsa-miR-589-3p, hsa-miR-5195-5p, hsa-miR-634, hsa-miR-595, hsa-miR-130a-3p, hsa-miR-95-5p, hsa-miR-3190-5p, hsa-miR-1225-5p, hsa-miR-4759, hsa-miR-221-3p, hsa-miR-4804-3p, hsa-miR-95-3p, hsa-miR-203a-5p, hsa-miR-548ag,
hsa-miR-548ab, hsa-miR-505-3p, hsa-miR-1226-3p, hsa-miR-642b-3p, hsa-miR-655-5p, hsa-miR-1295b-3p, hsa-miR-4503, hsa-miR-10b-5p, hsa-miR-196b-3p, hsa-miR-6735-3p, hsa-miR-5696, hsa-miR-6891-5p, hsa-miR-548av-5p, hsa-miR-500b-3p, hsa-miR-1270, hsa-miR-369-5p, hsa-miR-4288, hsa-miR-4777-3p, hsa-miR-4787-3p, hsa-miR-6760-3p, hsa-miR-370-3p, hsa-miR-651-5p, hsa-miR-6818-3p, hsa-miR-6869-3p, hsa-miR-151b,
hsa-miR-6874-5p, hsa-miR-616-5p, hsa-miR-4640-5p, hsa-miR-379-3p, hsa-miR-4679, hsa-miR-4638-3p, hsa-miR-7161-3p, hsa-miR-511-3p, hsa-miR-1323, hsa-miR-4696, hsa-miR-9-3p, hsa-miR-3142, hsa-miR-6754-5p, hsa-miR-374a-3p, hsa-miR-1321, hsa-miR-3144-3p, hsa-miR-647, hsa-miR-3156-5p, hsa-miR-519d-3p, hsa-miR-676-3p, hsa-miR-122b-5p, hsa-miR-3150a-5p, hsa-miR-6807-5p, hsa-miR-3137, hsa-miR-4708-5p,
hsa-miR-4736, hsa-miR-302c-3p, hsa-miR-34a-3p, hsa-miR-8053, hsa-miR-520g-3p, hsa-miR-517-5p, hsa-miR-539-5p, hsa-miR-5787, hsa-miR-4478, hsa-miR-1265, hsa-miR-629-5p, hsa-miR-1292-5p, hsa-miR-4430, hsa-miR-506-3p, hsa-miR-4298, hsa-miR-4645-5p, hsa-miR-4525, hsa-miR-6853-3p, hsa-miR-3164, hsa-miR-4436b-5p, hsa-miR-4701-5p, hsa-miR-550a-5p, hsa-miR-6501-3p, hsa-miR-548am-3p, hsa-miR-342-3p,
hsa-miR-3125, hsa-miR-5571-3p, hsa-miR-3926, hsa-miR-6500-5p, hsa-miR-4674, hsa-miR-4281, hsa-miR-1179, hsa-miR-512-3p, hsa-miR-3192-5p, hsa-miR-372-5p, hsa-miR-490-5p, hsa-miR-4722-3p, hsa-miR-20a-3p, hsa-miR-6870-3p, hsa-miR-1295a, hsa-miR-497-5p, hsa-miR-30a-3p, hsa-miR-583, hsa-miR-548as-5p, hsa-miR-302b-3p, hsa-miR-4798-5p, hsa-miR-409-3p, hsa-miR-6128, hsa-miR-92a-1-5p, hsa-miR-548m,
hsa-miR-6715b-3p, hsa-miR-655-3p, hsa-miR-6879-5p, hsa-miR-3973, hsa-miR-4695-5p, hsa-miR-6891-3p, hsa-miR-6884-3p, hsa-miR-433-3p, hsa-miR-26b-3p, hsa-miR-3978, hsa-miR-4703-3p, hsa-miR-2054, hsa-miR-5191, hsa-miR-6885-5p, hsa-miR-487a-3p, hsa-miR-548t-3p, hsa-miR-2114-3p, hsa-miR-3529-5p, hsa-miR-19b-2-5p, hsa-miR-580-3p, hsa-miR-574-3p, hsa-miR-1273c, hsa-miR-6505-3p, hsa-miR-302d-3p, hsa-miR-8063,
hsa-miR-6766-3p, hsa-miR-6083, hsa-miR-10a-5p, hsa-miR-7160-3p, hsa-miR-4504, hsa-miR-1305, hsa-miR-7161-5p, hsa-miR-7852-3p, hsa-miR-6790-5p, hsa-miR-607, hsa-miR-4272, hsa-miR-374b-5p, hsa-miR-3151-3p, hsa-miR-4501, hsa-miR-133a-5p, hsa-miR-365b-5p, hsa-miR-6889-5p, hsa-miR-4472, hsa-miR-26a-2-3p, hsa-miR-6516-3p, hsa-miR-519e-3p, hsa-miR-6843-3p, hsa-miR-29c-3p, hsa-miR-6077, hsa-miR-6752-5p,
hsa-miR-6791-3p, hsa-miR-4644, hsa-miR-454-3p, hsa-miR-136-3p, hsa-miR-374b-3p, hsa-miR-621, hsa-miR-3937, hsa-miR-6784-3p, hsa-miR-4426, hsa-miR-4324, hsa-miR-2682-3p, hsa-miR-520d-3p, hsa-miR-6748-3p, hsa-miR-138-1-3p, hsa-miR-128-3p, hsa-miR-4763-3p, hsa-miR-432-3p, hsa-miR-491-3p, hsa-miR-4446-3p, hsa-miR-200b-3p, hsa-miR-3668, hsa-miR-610, hsa-miR-409-5p, hsa-miR-6088, hsa-miR-3131,
hsa-miR-7843-3p, hsa-miR-892c-3p, hsa-miR-1224-5p, hsa-miR-767-3p, hsa-miR-637, hsa-miR-4506, hsa-miR-3064-3p, hsa-miR-568, hsa-miR-5700, hsa-miR-6726-3p, hsa-miR-548ap-5p, hsa-miR-597-5p, hsa-miR-4784, hsa-miR-5584-3p, hsa-miR-4758-5p, hsa-miR-3163, hsa-miR-4519, hsa-miR-20b-5p, hsa-miR-374c-5p, hsa-miR-4688, hsa-miR-4632-3p, hsa-miR-1200, hsa-miR-5697, hsa-miR-6799-3p, hsa-miR-6779-5p,
hsa-miR-4445-5p, hsa-miR-519a-3p, hsa-miR-6788-5p, hsa-miR-1283, hsa-miR-4655-5p, hsa-miR-365a-5p, hsa-miR-4756-3p, hsa-miR-506-5p, hsa-miR-767-5p, hsa-miR-377-3p, hsa-miR-6787-3p, hsa-miR-8058, hsa-miR-1915-5p, hsa-miR-6840-3p, hsa-miR-5591-3p, hsa-miR-555, hsa-miR-3130-5p, hsa-miR-5695, hsa-miR-2277-5p, hsa-miR-3065-5p, hsa-miR-3617-5p, hsa-miR-890, hsa-miR-569, hsa-miR-7845-5p, hsa-miR-671-5p,
hsa-miR-7704, hsa-miR-4649-5p, hsa-miR-1229-5p, hsa-miR-4634, hsa-miR-581, hsa-miR-1267, hsa-miR-9500, hsa-miR-192-5p, hsa-miR-889-3p, hsa-miR-6780a-3p, hsa-miR-1180-5p, hsa-miR-3671, hsa-miR-3193, hsa-miR-5007-3p, hsa-miR-570-3p, hsa-miR-4715-5p, hsa-miR-514b-3p, hsa-miR-378g, hsa-miR-6768-5p, hsa-miR-200b-5p, hsa-miR-429, hsa-miR-4447, hsa-miR-4309, hsa-miR-6769a-3p, hsa-miR-1290,
hsa-miR-211-5p, hsa-miR-6790-3p, hsa-miR-23c, hsa-miR-1538, hsa-miR-4768-3p, hsa-miR-7153-5p, hsa-miR-6796-5p, hsa-miR-4724-5p, hsa-miR-6763-3p, hsa-miR-942-3p, hsa-miR-18a-3p, hsa-miR-6873-5p, hsa-miR-143-5p, hsa-miR-3666, hsa-miR-1243, hsa-miR-7705, hsa-miR-4671-5p, hsa-miR-6882-5p, hsa-miR-4524b-3p, hsa-miR-181a-3p, hsa-miR-4651, hsa-miR-3135b, hsa-miR-4424, hsa-miR-7156-5p, hsa-miR-6769a-5p,
hsa-miR-378b, hsa-miR-382-5p, hsa-miR-3657, hsa-miR-301b-3p, hsa-miR-4697-5p, hsa-miR-766-3p, hsa-miR-369-3p, hsa-miR-6074, hsa-miR-1252-3p, hsa-miR-8059, hsa-miR-4687-3p, hsa-miR-6827-3p, hsa-miR-619-3p, hsa-miR-5588-3p, hsa-miR-608, hsa-miR-146b-3p, hsa-miR-328-3p, hsa-miR-874-3p, hsa-miR-6852-3p, hsa-miR-1275, hsa-miR-6798-3p, hsa-miR-548g-5p, hsa-miR-6778-5p, hsa-miR-499a-3p, hsa-miR-4725-3p,
hsa-miR-181b-2-3p, hsa-let-7g-3p, hsa-miR-4720-5p, hsa-miR-4709-5p, hsa-miR-1292-3p, hsa-miR-4490, hsa-miR-1253, hsa-miR-4470, hsa-miR-520b-3p, hsa-miR-6859-5p, hsa-miR-6747-3p, hsa-miR-526b-5p, hsa-miR-6759-3p
